Duane-radial ray syndrome
Danio rerio, Alliance of Genome Resources disease annotations

A syndrome characterized by upper limb anomalies, ocular anomalies, and, in some cases, renal anomalies and that has material basis in heterozygous mutation in the SALL4 gene on chromosome 20q13.

Identifier: DOID:0060747
Synonyms: acro-renal-ocular syndrome; acrorenocular syndrome; DRRS; DR syndrome; Duane anomaly with radial abnormalities and deafness; Duane anomaly with radial ray abnormalities and deafness
Parent terms: is a autosomal dominant disease; is a syndrome; is a Eye Abnormalities
Evidence codes: IEA electronic annotation

Associated genes (1):
- sall4 (spalt-like transcription factor 4): implicated via orthology, IEA based on SALL4 (Hsa), Sall4 (Mmu)
